Transcription factor: ZNF84 (zinc finger protein 84)
Species: Homo sapiens
Database: ChEA3, GTEx co-expression library
Content: the 300 genes whose expression follows the factor's most closely across GTEx samples

Co-expressed genes (300):
ALG11 ALG10B ZNF322 ZSCAN20 UTP23 ZNF805 MTDH LINC00630 ANAPC1 MED1 ALG10 RNASEH1 KRR1 POMK RAB3GAP2 APOOL ZCCHC4 RECQL ERCC8 POLR1F RIOK2 SRFBP1 METTL15 CHAMP1 MTX3
SLC16A1-AS1 SRSF10 ZNF283 RAD50 MBTPS2 PGBD4 NOC3L VRK2 NUP37 ZNF26 ANAPC10 ZNF670-ZNF695 AIMP1 DPH5 ZSCAN21 ZNF225 ZNF383 NUFIP1 MCPH1 ZNF699 ZNF146 PTCD2 ABCE1 RRAS2 ZNF221
CENPQ CYB5R5 SMG1P6 ZNF45 SCAF11 SNRPE ZNF619 SLC7A6OS RSL1D1 ZNF234 FANCB TAF1A YME1L1 PURA ANKRD33B ZNF485 GEMIN2 ASCC3 SLC9A7 ZC3H12C WDR89 HAUS2 SP2-AS1 TIMM23B POLK
ALKBH8 TMA16 PRIMPOL RBM27 NAA15 FBXO22 DSCC1 EPRS1 PCGF6 CCDC59 YY2 EIF2AK4 CDC27 RPS17 PITPNA-AS1 ZNF501 ZNF573 PRPF18 COPS2 SLX4IP CASP8AP2 POLA1 DDX18 ZSCAN23 NIFK
KTN1-AS1 DEK MAK16 TRMT61B SAAL1 DCUN1D5 LINC00471 ZNF337-AS1 SNRPB2 ZC3H7A ABRAXAS1 COA7 NANP CCNG1 MGAT2 ZBTB38 CDV3 GEMIN5 ICE1 TSR1 ATF1 ZNF155 POP1 DARS1 PPAT
FAM133B TRIM44 ZNF70 ESF1 TTF1 GTPBP4 ZNF197 SRR DDX6 CEBPZ SHQ1 CENPL BOLA2 EIF2S2 ZNF597 GUSBP5 ZXDA GCC2-AS1 ZNF625 TGS1 TNPO1 METTL2A TRPM7 GNL3L BRIX1
DPH6 HEATR1 IGF2BP3 TAF2 POLH EIF2S1 ZNF790 SPTY2D1 MTREX KLHL27 GTF3C3 ZC3HAV1L RFX3-DT TCEA1 HAUS1 CWC22 ZNF287 SMG1P1 UTP14A CLCC1 ZCCHC7 RPF2 DHX33 OTUD6B TATDN1
GART WDR3 ZNF17 ZNF724 EEF1AKMT1 TYW3 GTF2H3 TIMM8A TRIM56 LNPEP ENTPD1-AS1 EIF3A WDR43 RPAP3 ZRANB3 TAS2R31 CDK4 PCDHGB3 AIRIM ZNF570 ZNF480 DNAJC24 FCF1 FASTKD2 YARS2
ZZZ3 ZNF527 TIPRL ZNF850 LYSMD3 KIAA1586 ATIC CDC73 TSTD3P STAG1 PCDHGB4 TARS1 GNAS-AS1 UBXN2A INTS13 STAT1 YTHDF3 WDR36 SLC25A32 GTF2H2C NARS2 NOL11 MTERF1 NUDCD1 TTC27
WARS2 THAP1 P4HA1 SMN1 SUCLG2-DT FBXO5 HMGN3-AS1 PYROXD1 PCDHGA11 NSMCE2 CHEK1 RSL24D1 KTI12 WRN DARS2 KCTD18 GLUD1P3 MRM2 PRKDC MRPL3 ZNF639 AP4E1 HMGN4 METTL18 EIF3M
TIMM9 POLR1E EDA2R RIC1 CENPI POLR2B INTS12 MTERF3 ZCCHC9 RAB30-DT USP34 POLR3D BLOC1S5 RRP15 ZNF891 HGH1 HYCC1 LSM5 WDR12 KLHL9 HAT1 BAZ1B WDFY1 NCOA3 MAGOHB
EIF3I UBR5 HMGXB4 UTP20 NOP14 PET117 TIGD7 MSH3 ZNF765 POGLUT2 ZNF567-DT METAP2 ZNF264 ZBTB6 GBE1 BFAR RBL1 HOXC8 MRE11 NPM1 C5orf34 ZBTB2 SDAD1P1 PRMT3 TTF2
